L-glutamine:phenylpyruvate transaminase activity
Homo sapiens, Gene Ontology annotations

Catalysis of the reaction: 3-phenylpyruvate + L-glutamine = 2-oxoglutaramate + L-phenylalanine.

Identifier: GO:0047316
Synonyms: glutamine-phenylpyruvate aminotransferase activity; glutamine-phenylpyruvate transaminase activity
Parent terms: is a amino acid transaminase activity
Aspect: molecular function
Evidence codes: EXP inferred from experiment; IEA electronic annotation

Genes annotated directly (1):
- KYAT1 (kynurenine aminotransferase 1): enables, EXP PMID:7883047; IEA
